microRNA set: Slc11a1
Species: Mus musculus
Database: miEAA, miRTarBase mature

microRNAs (4):
mmu-miR-3097-3p, mmu-miR-329-3p, mmu-miR-362-3p, mmu-miR-717
